GO Molecular Function Annotations 2025
Organism: Homo sapiens
Source: Harmonizome
curated annotations of genes with molecular functions

## phosphopantothenoylcysteine decarboxylase activity
Catalysis of the reaction: N-[(R)-4-phosphonatopantothenoyl]-L-cysteinate + H(+) = CO(2) + pantetheine 4'-phosphate. (Gene Ontology, GO_0004633)
Genes: PPCDC

## glycolipid mannosyltransferase activity
Catalysis of the transfer of an alpha-D-mannosyl residue from GDP-mannose into lipid-linked oligosaccharide, forming an alpha-D-mannosyl-D-mannose linkage. (Gene Ontology, GO_0004376)
Genes: ALG11, ALG2, PIGB, PIGV

## succinate-CoA ligase activity
Catalysis of the reaction: succinate + CoA + nucleotide triphosphate = nucleotide diphosphate + phosphate + succinyl-CoA. (Gene Ontology, GO_0004774)
Genes: SUCLA2, SUCLG1, SUCLG2

## structural constituent of tooth enamel
The action of a molecule that contributes to the structural integrity of tooth enamel. (Gene Ontology, GO_0030345)
Genes: AMELX, AMELY, ENAM, STATH, TUFT1

## alpha-1,4-glucosidase activity
Catalysis of the hydrolysis of terminal, non-reducing alpha-(1->4)-linked alpha-D-glucose residues with release of alpha-D-glucose. (Gene Ontology, GO_0004558)
Genes: GAA, GANC, MGAM, MGAM2, PMEL

## sucrose:monoatomic cation symporter activity
Genes: SLC45A1, SLC45A2, SLC45A3, SLC45A4

## L-cystine L-cysteine-lyase (deaminating)
Catalysis of the reaction: L-cystine + H2O <=> pyruvate + NH3 + thiocysteine. Thiocysteine is also known as cysteine persulfide. (Gene Ontology, GO_0044540)
Genes: VSIG2

## rDNA binding
Interacting selectively and non-covalently with DNA sequences encoding ribosomal RNA. (Gene Ontology, GO_0000182)
Genes: ALKBH2, BEND3, BNC1, DHX33, MACROH2A1, TSPYL2

## gonadotropin hormone-releasing hormone activity
The action characteristic of gonadotropin hormone-releasing hormone (GnRH), any of a family of decapeptide amide hormones that are released by the hypothalamus in response to neural and/or chemical stimuli. In at least mammals, upon receptor binding, GnRH causes the release of follicle-stimulating hormone (FSH) and luteinizing hormone (LH) by the anterior pituitary. (Gene Ontology, GO_0005183)
Genes: GNRH1, GNRH2

## 1-alkylglycerophosphocholine O-acetyltransferase activity
Catalysis of the reaction: 1-alkyl-sn-glycero-3-phosphocholine + acetyl-CoA = 1-alkyl-2-acetyl-sn-glycero-3-phosphocholine + CoA. (Gene Ontology, GO_0047192)
Genes: LPCAT1, LPCAT2, LPCAT4

## glycine amidinotransferase activity
Catalysis of the reaction: L-arginine + glycine = L-ornithine + guanidinoacetate. (Gene Ontology, GO_0015068)
Genes: GATM

## GMP reductase activity
Catalysis of the reaction: IMP + NADP(+) + NH(4)(+) = GMP + 2 H(+) + NADPH. (Gene Ontology, GO_0003920)
Genes: GMPR, GMPR2

## lactoylglutathione lyase activity
Catalysis of the reaction: (R)-S-lactoylglutathione = glutathione + methylglyoxal. (Gene Ontology, GO_0004462)
Genes: GLO1

## tRNA guanylyltransferase activity
Catalysis of the posttranscriptional addition of a guanyl residue to the 5' end of a tRNA molecule; observed for His tRNAs. (Gene Ontology, GO_0008193)
Genes: THG1L

## formylglycine-generating oxidase activity
Genes: SUMF1

## dCMP deaminase activity
Catalysis of the reaction: dCMP + H2O = dUMP + NH3. (Gene Ontology, GO_0004132)
Genes: CDADC1, DCTD

## GMP 5'-nucleotidase activity
Genes: NT5C2, NT5E

## heme oxygenase (decyclizing) activity
Catalysis of the reaction: heme + 3 donor-H2 + 3 O2 = biliverdin + Fe2+ + CO + 3 acceptor + 3 H2O. (Gene Ontology, GO_0004392)
Genes: HMOX1, HMOX2

## glucuronylgalactosylproteoglycan 4-beta-N-acetylgalactosaminyltransferase activity
Catalysis of the reaction: D-glucuronyl-1,3-beta-D-galactosylproteoglycan + UDP-N-acetylgalactosamine = N-acetyl-D-galactosaminyl-1,4-beta-D-glucuronyl-1,3-beta-D-galactosylproteoglycan + UDP. (Gene Ontology, GO_0047237)
Genes: CSGALNACT1

## NAADP-sensitive calcium-release channel activity
Catalysis of the transmembrane transfer of a calcium ion by a channel that opens when nicotinic acid adenine dinucleotide phosphate (NAADP) has been bound by the channel complex or one of its constituent parts. (Gene Ontology, GO_0072345)
Genes: MCOLN1, MCOLN2, MCOLN3, TPCN1, TPCN2

## pyridine N-methyltransferase activity
Genes: NNMT

## stretch-activated, monoatomic cation-selective, calcium channel activity
Genes: NALF1, NALF2, TRPV4

## betaine-homocysteine S-methyltransferase activity
Catalysis of the reaction: L-homocysteine + betaine = N,N-dimethylglycine + L-methionine. (Gene Ontology, GO_0047150)
Genes: BHMT, BHMT2

## complement component C4b receptor activity
Combining with the C4b product of the classical complement cascade and transmitting the signal from one side of the membrane to the other to initiate a change in cell activity. (Gene Ontology, GO_0001861)
Genes: CR1

## glucosaminyl-phosphatidylinositol O-acyltransferase activity
Genes: PIGW

## alpha-(1->6)-fucosyltransferase activity
Catalysis of the transfer of an L-fucosyl group from GDP-beta-L-fucose to an acceptor molecule to form an alpha-(1->6) linkage. (Gene Ontology, GO_0046921)
Genes: FUT8

## dopamine beta-monooxygenase activity
Catalysis of the reaction: L-ascorbate + dopamine + O(2) = (R)-noradrenaline + dehydroascorbate + H(2)O. (Gene Ontology, GO_0004500)
Genes: DBH, MOXD1

## sulfide:quinone oxidoreductase activity
Catalysis of the reaction: hydrogen sulfide + a quinone = S0 + a hydroquinone. (Gene Ontology, GO_0070224)
Genes: SQOR

## gamma-glutamyl carboxylase activity
Catalysis of the reaction: peptidyl-glutamate + reduced vitamin K + CO2 + O2 = peptidyl-gamma-carboxyglutamate + vitamin K epoxide. (Gene Ontology, GO_0008488)
Genes: GGCX

## guanyl deoxyribonucleotide binding
Interacting selectively and non-covalently with a guanyl deoxyribonucleotide, any compound consisting of guanosine esterified with (ortho)phosphate or an oligophosphate at any hydroxyl group on the deoxyribose moiety. (Gene Ontology, GO_0032560)
Genes: SAMHD1

